Organism: Homo sapiens
Source: ChEA3 tissue library, colon
Content: genes co-expressed with the factor in samples of this tissue

Co-expressed genes (300):
TTC21A, NXF1, CCDC17, UCP3, CHRNA10, SPACDR, RFX1, RELT, DNHD1, JARID2, KMT2B, AC004985.12, DENND4B, FAM193B, CFAP144P1, RP11-22N12.2, ZNF276, BRD1, RYR1, CRTC2, TUBGCP6, USP21, SFSWAP, SEC31B, ARRDC2,
TMEM86B, CCDC154, DNAI2, MYO9B, DNAH17, TEX29, STIMATE-MUSTN1, TYK2, CLK2, OR4D2, RBBP6, OTUD5, AMPD2, SAFB2, CLASRP, RP1-13D10.2, FAM193A, SLC5A10, BCL6, REXO1, CREBBP, PLA2G4B, KDM2A, AKAP8, DXO,
SLC25A44, PPP4R1L, RBM38, PHF1, USP20, TCAP, LRP5L, SMCR8, ATP13A1, CACNA1I, DAGLB, CLCN7, RP11-727F15.14, RP11-2C24.5, SLC26A11, AKAP17A, NPIPA1, EML3, CPNE9, SRRT, SF1, AC024937.2, CUL9, SKIC2, OPN1MW3,
CBX4, MADD, MAN2A2, CDKN2D, SPINK8, SGSM2, GMEB2, LTB4R, GIGYF1, ZNF143, RBM10, GH1, RP11-1212A22.4, FBRSL1, TMEM81, TNXA, THOC6, DNAH1, BICD1P1, TNK2, TRIM11, TGM1, FAM229A, GON4L, LSMEM1,
GPR156, POU6F1, EVPLL, ZNF516, SIN3B, KDM6B, FNDC7, MYLIP, HIPK4, RP11-959F10.6, PLCH2, PRKD2, ZMIZ2, RP11-174O3.1, ASB10, ZFTRAF1, RFPL3S, ALLC, GABBR1, CDH23, TMEM259, RP1-130H16.18, TNFRSF10D, TULP2, TAF1C,
AKAP8L, KDM4B, TJAP1, ZNF316, LATS2, SLC22A14, NPIPB6, PAN2, RP11-287D1.3, RGL4, GARIN5B, ANKRD13D, OR2C1, DENND3, APBB3, POLG2, TSPOAP1, TNRC6C, TTLL3, ZNF592, SLC6A13, PI4KAP2, PRX, SEMA4D, CCDC62,
CHKB-CPT1B, MOB3A, HDAC10, COL20A1, MICAL1, SELENOO, KRTDAP, HEXIM1, CLK4, ZBTB11, TEKT3, COTL1, CRTC1, PYGM, PARP6, YWHAQP7, RGL2, NPHP4, PRR14, CSAD, CBFA2T3, AGER, CH17-5A7.1, CNOT3, FITM1,
POLL, IL27RA, RP11-514P8.6, EEF1DP8, EME2, TAFAZZIN, ANAPC2, ADCY10P1, BRD4, RBM4, RP11-456P18.2, LZTR1, C20orf173, FBRS, RLN3, DGKZ, SPATA22, PPM1M, RALGDS, CROCC, MRTFA, ASXL1, SNHG28, ABCA7, FLYWCH1,
TIGD3, HSPA1L, RNF31, KLHL15, RPL7AP64, CATSPERD, CAPN10, SLC25A20P1, PTOV1, ZNF319, PPP2R3B, LRCH4, YY1AP1, MAP2K3, SLC22A10, DGKD, OPRL1, DCDC2B, NHLRC4, RP11-102M11.1, CBL, DOT1L, SETD1B, RYBP, MAP4K2,
MAP2K7, IL31, CXorf65, MAU2, PILRB, PPP1R12C, CFAP45, MSH4, SYMPK, CCNL2, IL11RA, FAM47B, IFITM10, WASH6P, ARHGEF1, CRTC3, RP11-792A8.1, PNPLA6, RUNX3, PPP6R2, AKNA, HNRNPH1, P4HTM, GLA, SMG1P2,
RAPGEF1, CTB-164L20.1, SLC6A3, ZNF213, CD55, AC109829.1, CFAP53, FAAP100, POLG, IL17B, SCNN1D, NFATC2, ATG2A, POGZ, PGS1, PIK3R5, CLK1, TRPV1, ENO3, MAML1, TTC31, PPP6R1, ASIC3, JMJD7-PLA2G4B, GNAT1,
ADAM5, KAT8, OR14I1, RARA, SPMAP1, SYNGAP1, RPSAP52, TSC2, STK10, XPO6, WASH2P, RP11-1167A19.6, ALOXE3, ZNF862, PHF8, CRAMP1, CELA2B, BICRA, GPR75, PNKP, YTHDC1, AP000438.4, ICOSLG, AP5Z1, FABP12

Transcription factor: ZNF335 (zinc finger protein 335)
